Set: GOBP_TORC2_SIGNALING
Species: Homo sapiens
Database: MSigDB 2026.2.Hs, GO biological process
Description: TORC2 signaling
Exact source: GO:0038203

Members (23):
- EP300 (EP300 lysine acetyltransferase)
- TBK1 (TANK binding kinase 1)
- SYAP1 (synapse associated protein 1)
- SESN2 (sestrin 2)
- ARMH4 (armadillo like helical domain containing 4)
- PIK3CA (phosphatidylinositol-4,5-bisphosphate 3-kinase catalytic subunit alpha)
- MAPKAP1 (MAPK associated protein 1)
- SIK3 (SIK family kinase 3)
- MTOR (mechanistic target of rapamycin kinase)
- USP9X (ubiquitin specific peptidase 9 X-linked)
- AKT1 (AKT serine/threonine kinase 1)
- OTUD5 (OTU deubiquitinase 5)
- GSK3B (glycogen synthase kinase 3 beta)
- PRR5L (proline rich 5 like)
- MLST8 (MTOR associated protein MLST8)
- OTUD7B (OTU deubiquitinase 7B)
- DEPTOR (DEP domain containing MTOR interacting protein)
- PINK1 (PTEN induced kinase 1)
- RPS6KB1 (ribosomal protein S6 kinase B1)
- RICTOR (RPTOR independent companion of MTOR complex 2)
- NCKAP1L (NCK associated protein 1 like)
- PRR5 (proline rich 5)
- SESN3 (sestrin 3)
